Organism: Homo sapiens
Source: Enrichr library lncHUB lncRNA Co-Expression
Set type: genes whose expression correlates most with the named gene across public RNA-seq samples
Resource: https://amp.pharm.mssm.edu/lnchub/

Genes (100):
- ACAP1 (ArfGAP with coiled-coil, ankyrin repeat and PH domains 1)
- ACSF3 (acyl-CoA synthetase family member 3)
- ADA (adenosine deaminase)
- ADAMTS17 (ADAM metallopeptidase with thrombospondin type 1 motif 17)
- ADGRD2 (adhesion G protein-coupled receptor D2)
- APBB1IP (amyloid beta precursor protein binding family B member 1 interacting protein)
- ARL5C (ARF like GTPase 5C)
- ARPP21 (cAMP regulated phosphoprotein 21)
- ATP6AP1L (ATPase H+ transporting accessory protein 1 like (pseudogene))
- BCL11B (BCL11 transcription factor B)
- BEND5 (BEN domain containing 5)
- C12orf42 (chromosome 12 open reading frame 42)
- C17orf67 (chromosome 17 open reading frame 67)
- C4orf50 (chromosome 4 open reading frame 50)
- CALML3 (calmodulin like 3)
- CARMIL2 (capping protein regulator and myosin 1 linker 2)
- CBFA2T3 (CBFA2/RUNX1 partner transcriptional co-repressor 3)
- CCDC171 (coiled-coil domain containing 171)
- CCL25 (C-C motif chemokine ligand 25)
- CCR9 (C-C motif chemokine receptor 9)
- CD1A (CD1a molecule)
- CD1B (CD1b molecule)
- CD1C (CD1c molecule)
- CD1D (CD1d molecule)
- CD1E (CD1e molecule)
- CD2 (CD2 molecule)
- CD247 (CD247 molecule)
- CD3D (CD3 delta subunit of T-cell receptor complex)
- CD3E (CD3 epsilon subunit of T-cell receptor complex)
- CD3G (CD3 gamma subunit of T-cell receptor complex)
- CD6 (CD6 molecule)
- CD7 (CD7 molecule)
- CD8A (CD8 subunit alpha)
- CD8B (CD8 subunit beta)
- CD8B2 (CD8B family member 2)
- CDKN2D (cyclin dependent kinase inhibitor 2D)
- CIB2 (calcium and integrin binding family member 2)
- CLEC1A (C-type lectin domain family 1 member A)
- COX7A1 (cytochrome c oxidase subunit 7A1)
- CTSV (cathepsin V)
- CXorf49 (chromosome X open reading frame 49)
- DEF6 (DEF6 guanine nucleotide exchange factor)
- DNTT (DNA nucleotidylexotransferase)
- E2F2 (E2F transcription factor 2)
- ELOVL4 (ELOVL fatty acid elongase 4)
- FAM240C (family with sequence similarity 240 member C)
- FLT3LG (fms related receptor tyrosine kinase 3 ligand)
- FOXN1 (forkhead box N1)
- FSHB (follicle stimulating hormone subunit beta)
- GMFG (glia maturation factor gamma)
- GRAP2 (GRB2 related adaptor protein 2)
- GUCY2F (guanylate cyclase 2F, retinal)
- GZMM (granzyme M)
- HIC1 (HIC ZBTB transcriptional repressor 1)
- KRT32 (keratin 32)
- LAT (linker for activation of T cells)
- LCK (LCK proto-oncogene, Src family tyrosine kinase)
- LEF1 (lymphoid enhancer binding factor 1)
- LRTM2 (leucine rich repeat transmembrane protein 2)
- LTB (lymphotoxin beta)
- MTRFR (mitochondrial translation release factor in rescue)
- MYH8 (myosin heavy chain 8)
- MZB1 (marginal zone B and B1 cell specific protein)
- NAT14 (N-acetyltransferase 14 (putative))
- NEURL2 (neuralized E3 ubiquitin protein ligase 2)
- NFATC3 (nuclear factor of activated T cells 3)
- OR10R2 (olfactory receptor family 10 subfamily R member 2)
- PEMT (phosphatidylethanolamine N-methyltransferase)
- PITHD1 (PITH domain containing 1)
- PITPNM2 (phosphatidylinositol transfer protein membrane associated 2)
- PPP2R3B (protein phosphatase 2 regulatory subunit B''beta)
- PRMT7 (protein arginine methyltransferase 7)
- PSMB11 (proteasome subunit beta 11)
- PTCRA (pre T cell antigen receptor alpha)
- PTPRCAP (protein tyrosine phosphatase receptor type C associated protein)
- PVRIG (PVR related immunoglobulin domain containing)
- RAG2 (recombination activating 2)
- RHBDL1 (rhomboid like 1)
- RNASEH2B (ribonuclease H2 subunit B)
- SASH3 (SAM and SH3 domain containing 3)
- SEPTIN1 (septin 1)
- SH2D1A (SH2 domain containing 1A)
- SH2D7 (SH2 domain containing 7)
- SH3TC1 (SH3 domain and tetratricopeptide repeats 1)
- SIT1 (signaling threshold regulating transmembrane adaptor 1)
- SLAMF1 (signaling lymphocytic activation molecule family member 1)
- SLCO5A1 (solute carrier organic anion transporter family member 5A1)
- SMPD3 (sphingomyelin phosphodiesterase 3)
- STMN1 (stathmin 1)
- TBATA (thymus, brain and testes associated)
- TBC1D10C (TBC1 domain family member 10C)
- TCF7 (transcription factor 7)
- TFDP2 (transcription factor Dp-2)
- THEMIS (thymocyte selection associated)
- TMEM131L (transmembrane 131 like)
- TMIGD2 (transmembrane and immunoglobulin domain containing 2)
- TRAF3IP3 (TRAF3 interacting protein 3)
- TRAT1 (T cell receptor associated transmembrane adaptor 1)
- UBASH3A (ubiquitin associated and SH3 domain containing A)
- ZAP70 (zeta chain of T cell receptor associated protein kinase 70)

Gene set: LINC02646
